Organism: Arabidopsis thaliana
Source: Gene Ontology annotations
Aspect: cellular component
Evidence codes: IBA biological aspect of ancestor; IPI physical interaction

Genes annotated directly (3):
- AT4G17420 (Tryptophan RNA-binding attenuator protein-like protein): part of, IPI with Hrd1A, AT4G29960 PMID:31375683
- AT5G47420 (Tryptophan RNA-binding attenuator protein-like protein): part of, IPI with Hrd1A, AT4G29960 PMID:31375683
- UBC32 (ubiquitin-conjugating enzyme 32): part of, IBA

GO term: Hrd1p ubiquitin ligase complex
A multiprotein complex that recognizes and ubiquitinates proteins with misfolded luminal and membrane domains during ER-associated protein degradation (ERAD). In S. cerevisiae, this complex contains the ubiquitin ligase Hrd1p. In mammals, this complex contains the ubiquitin ligase HRD1 (Synoviolin) or AMFR (gp78).
Identifier: GO:0000836
Parent terms: is a ER ubiquitin ligase complex
